tonic seizures
Mus musculus (genes given as human orthologs), Harmonizome dataset MPO Gene-Phenotype Associations

increased number or decreased threshold for the induction of a seizure characterized by muscle rigidity (Mammalian Phenotype Ontology, MP_0002826)

Link: http://www.informatics.jax.org/searches/Phat.cgi?id=MP:0002826
Set type: phenotype
Association: gene-phenotype associations from phenotyping studies of knockout mice
Measurement: association by various assays depending on phenotype

Genes (23):
- BLOC1S6 (biogenesis of lysosomal organelles complex 1 subunit 6)
- DGKE (diacylglycerol kinase epsilon)
- CACNB4 (calcium voltage-gated channel auxiliary subunit beta 4)
- CHN1 (chimerin 1)
- ATP7A (ATPase copper transporting alpha)
- LGI1 (leucine rich glioma inactivated 1)
- ARX (aristaless related homeobox)
- CLCN7 (Cl-/H+ antiporter 7)
- PSAP (prosaposin)
- MBP (myelin basic protein)
- HDAC4 (histone deacetylase 4)
- CACNA2D2 (calcium voltage-gated channel auxiliary subunit alpha2delta 2)
- MSX2 (msh homeobox 2)
- AMPH (amphiphysin)
- QKI (QKI, KH domain containing RNA binding)
- MCOLN3 (mucolipin TRP cation channel 3)
- DNM1 (dynamin 1)
- ZNF24 (zinc finger protein 24)
- KCNA2 (potassium voltage-gated channel subfamily A member 2)
- ALDH5A1 (aldehyde dehydrogenase 5 family member A1)
- SCN1A (sodium voltage-gated channel alpha subunit 1)
- CTSD (cathepsin D)
- HTR2C (5-hydroxytryptamine receptor 2C)
